positive regulation of mitochondrial fission (GO:0090141)
Homo sapiens, miEAA, GO Annotations indirect mature

microRNAs (433):
hsa-miR-34a-5p, hsa-miR-3929, hsa-miR-4726-5p, hsa-miR-130a-3p, hsa-miR-24-3p, hsa-miR-92b-3p, hsa-miR-10b-5p, hsa-miR-873-5p, hsa-miR-25-5p, hsa-miR-1825, hsa-miR-19b-1-5p, hsa-miR-296-5p, hsa-miR-1304-3p, hsa-miR-3941, hsa-miR-4719, hsa-miR-579-3p, hsa-miR-4768-3p, hsa-miR-4640-5p, hsa-miR-1279, hsa-let-7a-5p, hsa-miR-92a-3p, hsa-miR-4312, hsa-miR-4481, hsa-miR-1208, hsa-miR-22-5p,
hsa-miR-6851-5p, hsa-miR-6763-5p, hsa-miR-519c-5p, hsa-miR-4774-3p, hsa-miR-1182, hsa-miR-6504-3p, hsa-miR-4795-5p, hsa-miR-5589-5p, hsa-miR-3689d, hsa-miR-7152-5p, hsa-miR-3150a-5p, hsa-miR-744-5p, hsa-miR-519d-3p, hsa-miR-4700-5p, hsa-miR-887-5p, hsa-miR-6825-5p, hsa-miR-6852-3p, hsa-miR-5088-5p, hsa-miR-27a-3p, hsa-miR-1321, hsa-miR-6883-5p, hsa-miR-5004-5p, hsa-miR-296-3p, hsa-miR-195-5p, hsa-miR-552-5p,
hsa-miR-556-5p, hsa-miR-664b-3p, hsa-miR-3156-3p, hsa-miR-5706, hsa-miR-19a-3p, hsa-miR-5699-3p, hsa-miR-6832-5p, hsa-miR-188-3p, hsa-miR-5680, hsa-miR-6808-5p, hsa-miR-4756-5p, hsa-miR-4301, hsa-miR-485-5p, hsa-miR-6754-5p, hsa-miR-891a-3p, hsa-miR-4685-3p, hsa-miR-4658, hsa-miR-1260a, hsa-miR-939-5p, hsa-miR-519b-3p, hsa-miR-3167, hsa-miR-8081, hsa-miR-6780b-3p, hsa-miR-1178-5p, hsa-miR-99a-5p,
hsa-miR-7158-3p, hsa-miR-4262, hsa-miR-548l, hsa-miR-6758-3p, hsa-miR-26b-5p, hsa-miR-4739, hsa-miR-2115-5p, hsa-miR-1909-3p, hsa-miR-6807-3p, hsa-miR-3140-5p, hsa-miR-3157-5p, hsa-miR-6876-5p, hsa-miR-329-3p, hsa-miR-6749-3p, hsa-miR-30c-2-3p, hsa-miR-744-3p, hsa-miR-214-3p, hsa-miR-1282, hsa-miR-522-5p, hsa-miR-149-3p, hsa-miR-186-5p, hsa-miR-181d-5p, hsa-miR-4291, hsa-miR-7162-5p, hsa-miR-3617-5p,
hsa-miR-4458, hsa-miR-578, hsa-miR-6799-5p, hsa-miR-4436b-3p, hsa-miR-6788-5p, hsa-miR-3153, hsa-miR-523-5p, hsa-miR-185-5p, hsa-miR-922, hsa-miR-181c-3p, hsa-miR-665, hsa-miR-8485, hsa-miR-6758-5p, hsa-miR-4742-5p, hsa-miR-129-1-3p, hsa-miR-1470, hsa-miR-4270, hsa-miR-6797-3p, hsa-miR-6879-5p, hsa-miR-17-5p, hsa-miR-137-3p, hsa-miR-19b-3p, hsa-miR-4257, hsa-miR-4537, hsa-miR-101-3p,
hsa-miR-495-3p, hsa-miR-20a-5p, hsa-miR-423-5p, hsa-miR-519a-3p, hsa-miR-6829-3p, hsa-miR-618, hsa-miR-3918, hsa-miR-136-5p, hsa-miR-3616-3p, hsa-miR-140-5p, hsa-miR-4721, hsa-miR-130b-3p, hsa-miR-30b-3p, hsa-miR-4738-3p, hsa-miR-548p, hsa-miR-5589-3p, hsa-miR-377-5p, hsa-miR-125a-3p, hsa-miR-3152-5p, hsa-miR-3689b-3p, hsa-miR-516b-3p, hsa-miR-4418, hsa-miR-454-3p, hsa-miR-548as-3p, hsa-miR-219b-3p,
hsa-miR-302f, hsa-miR-518d-5p, hsa-miR-3662, hsa-miR-1323, hsa-miR-6836-3p, hsa-miR-499b-3p, hsa-miR-363-3p, hsa-miR-6856-3p, hsa-miR-6777-3p, hsa-miR-103a-3p, hsa-miR-6856-5p, hsa-miR-98-5p, hsa-miR-6834-5p, hsa-miR-4649-3p, hsa-miR-615-3p, hsa-miR-1236-3p, hsa-miR-301b-3p, hsa-miR-4745-5p, hsa-miR-876-5p, hsa-miR-3150b-5p, hsa-miR-411-5p, hsa-miR-548aa, hsa-miR-4693-3p, hsa-miR-6132, hsa-miR-7154-3p,
hsa-miR-4476, hsa-miR-7977, hsa-miR-4712-5p, hsa-miR-139-3p, hsa-miR-588, hsa-miR-4782-5p, hsa-miR-30c-1-3p, hsa-miR-4692, hsa-miR-6836-5p, hsa-miR-510-5p, hsa-miR-516a-3p, hsa-miR-155-5p, hsa-miR-4644, hsa-miR-6787-3p, hsa-miR-6778-3p, hsa-miR-627-3p, hsa-miR-199b-5p, hsa-miR-519e-5p, hsa-miR-629-3p, hsa-miR-8082, hsa-miR-6873-5p, hsa-miR-181c-5p, hsa-miR-4326, hsa-miR-519c-3p, hsa-miR-934,
hsa-miR-367-3p, hsa-miR-196b-5p, hsa-miR-484, hsa-miR-151a-5p, hsa-miR-520c-5p, hsa-miR-143-5p, hsa-miR-4478, hsa-miR-593-5p, hsa-miR-149-5p, hsa-miR-183-5p, hsa-miR-888-3p, hsa-miR-192-5p, hsa-miR-6791-3p, hsa-miR-4722-5p, hsa-miR-548o-3p, hsa-miR-6715b-5p, hsa-miR-548ap-3p, hsa-miR-1290, hsa-miR-8064, hsa-miR-301a-3p, hsa-miR-5192, hsa-miR-8089, hsa-miR-1273h-5p, hsa-miR-4441, hsa-miR-1303,
hsa-miR-6780a-5p, hsa-miR-4716-5p, hsa-miR-7843-5p, hsa-miR-4423-5p, hsa-miR-4777-5p, hsa-miR-623, hsa-miR-17-3p, hsa-miR-342-3p, hsa-miR-3976, hsa-miR-6734-5p, hsa-miR-21-5p, hsa-miR-6722-3p, hsa-miR-505-3p, hsa-miR-3977, hsa-miR-518c-5p, hsa-miR-4662a-3p, hsa-miR-5690, hsa-miR-3666, hsa-miR-548ay-3p, hsa-miR-570-3p, hsa-miR-629-5p, hsa-miR-5688, hsa-miR-493-3p, hsa-miR-6733-5p, hsa-let-7i-5p,
hsa-miR-217-5p, hsa-miR-548av-3p, hsa-miR-335-5p, hsa-let-7e-5p, hsa-miR-3187-3p, hsa-miR-564, hsa-miR-4690-3p, hsa-miR-3618, hsa-miR-4448, hsa-miR-27b-3p, hsa-miR-4534, hsa-miR-548t-3p, hsa-miR-885-3p, hsa-miR-4469, hsa-miR-3150b-3p, hsa-miR-4667-3p, hsa-miR-4669, hsa-miR-581, hsa-miR-1914-5p, hsa-miR-6783-5p, hsa-miR-4302, hsa-miR-890, hsa-miR-5571-5p, hsa-miR-4287, hsa-miR-93-5p,
hsa-miR-4524a-3p, hsa-miR-1226-5p, hsa-miR-2467-3p, hsa-miR-4295, hsa-miR-4632-5p, hsa-miR-509-5p, hsa-miR-4755-3p, hsa-miR-548aj-5p, hsa-miR-369-3p, hsa-miR-5685, hsa-miR-1343-5p, hsa-miR-221-3p, hsa-miR-5000-5p, hsa-miR-5196-5p, hsa-miR-145-5p, hsa-miR-4428, hsa-miR-1203, hsa-miR-6840-3p, hsa-miR-616-3p, hsa-miR-9500, hsa-miR-15b-5p, hsa-miR-3925-5p, hsa-miR-5580-3p, hsa-miR-4667-5p, hsa-miR-25-3p,
hsa-miR-106b-5p, hsa-miR-4435, hsa-miR-6785-5p, hsa-miR-641, hsa-miR-3909, hsa-miR-6790-5p, hsa-miR-8076, hsa-miR-4668-5p, hsa-miR-3175, hsa-miR-298, hsa-miR-4701-5p, hsa-miR-181b-5p, hsa-let-7c-5p, hsa-miR-4781-3p, hsa-let-7f-5p, hsa-miR-3123, hsa-miR-660-3p, hsa-miR-7160-5p, hsa-miR-7151-5p, hsa-miR-518f-5p, hsa-miR-549a-3p, hsa-miR-548at-3p, hsa-miR-3646, hsa-miR-499a-3p, hsa-miR-519b-5p,
hsa-miR-550b-3p, hsa-miR-1260b, hsa-miR-362-3p, hsa-let-7g-5p, hsa-miR-23a-3p, hsa-miR-603, hsa-miR-6739-5p, hsa-miR-3158-5p, hsa-miR-193b-5p, hsa-miR-548x-5p, hsa-miR-3944-5p, hsa-miR-4306, hsa-let-7b-5p, hsa-miR-124-3p, hsa-miR-574-5p, hsa-miR-4311, hsa-miR-106a-3p, hsa-miR-6867-5p, hsa-miR-6760-3p, hsa-miR-4514, hsa-miR-548g-5p, hsa-miR-509-3-5p, hsa-miR-4780, hsa-miR-6839-5p, hsa-miR-181a-5p,
hsa-miR-6888-5p, hsa-miR-4747-5p, hsa-miR-1281, hsa-miR-4284, hsa-miR-504-5p, hsa-miR-16-5p, hsa-miR-6735-5p, hsa-miR-3611, hsa-miR-519a-5p, hsa-miR-4728-5p, hsa-miR-32-5p, hsa-miR-590-3p, hsa-miR-199a-3p, hsa-miR-770-5p, hsa-miR-548aw, hsa-miR-199a-5p, hsa-miR-200b-3p, hsa-miR-1468-3p, hsa-miR-125a-5p, hsa-miR-655-3p, hsa-miR-4789-3p, hsa-miR-7-5p, hsa-miR-4269, hsa-miR-760, hsa-miR-6884-5p,
hsa-miR-4731-5p, hsa-miR-1247-3p, hsa-miR-6779-5p, hsa-miR-4421, hsa-miR-6501-5p, hsa-miR-6748-3p, hsa-miR-4485-5p, hsa-miR-3134, hsa-miR-6508-3p, hsa-miR-6736-3p, hsa-miR-3689a-3p, hsa-miR-658, hsa-miR-218-5p, hsa-miR-4764-3p, hsa-miR-6076, hsa-miR-3150a-3p, hsa-miR-4695-3p, hsa-miR-4437, hsa-miR-10a-5p, hsa-miR-6086, hsa-miR-3619-5p, hsa-miR-4500, hsa-miR-5693, hsa-miR-1827, hsa-miR-3184-5p,
hsa-miR-378j, hsa-miR-7106-5p, hsa-miR-200c-3p, hsa-miR-3659, hsa-miR-4524b-3p, hsa-miR-4784, hsa-miR-940, hsa-miR-20b-5p, hsa-miR-6893-5p, hsa-miR-196a-5p, hsa-miR-761, hsa-miR-3689c, hsa-miR-210-3p, hsa-miR-4746-3p, hsa-miR-548s, hsa-miR-6779-3p, hsa-miR-518e-5p, hsa-miR-215-3p, hsa-miR-203b-3p, hsa-miR-526a-5p, hsa-miR-374c-5p, hsa-miR-154-5p, hsa-miR-483-5p, hsa-miR-548f-5p, hsa-miR-200a-3p,
hsa-miR-515-5p, hsa-miR-193a-3p, hsa-miR-769-5p, hsa-miR-4799-5p, hsa-miR-3127-5p, hsa-miR-5707, hsa-miR-30a-5p, hsa-let-7d-5p
